GO term: cytoplasm (part 1 of 2)
Species: Danio rerio
Database: Gene Ontology annotations
Description: The contents of a cell excluding the plasma membrane and nucleus, but including other subcellular structures.
Identifier: GO:0005737
Parent terms: is a cellular anatomical structure; part of intracellular anatomical structure
Child terms with annotated genes: cytoplasmic ubiquitin ligase complex (1); protein phosphatase type 1 complex (10); cytoplasmic exosome (RNase complex) (7); phagophore assembly site (21); mitochondrion (803); vacuole (306); endoplasmic reticulum (811); endoplasmic reticulum-Golgi intermediate compartment (32); Golgi apparatus (661); cytosol (872); eukaryotic translation initiation factor 2 complex (2); eukaryotic translation initiation factor 2B complex (2); eukaryotic translation initiation factor 3 complex (15); eukaryotic translation elongation factor 1 complex (2); nascent polypeptide-associated complex (2); cytoplasmic microtubule (36); cell cortex (132); acetolactate synthase complex (1); phosphorylase kinase complex (2); phenylalanine-tRNA ligase complex (1); eukaryotic translation initiation factor 4F complex (7); sarcoplasm (42); membrane coat (41); SNARE complex (25); SCAR complex (13); PAN complex (2); cytoplasmic vesicle (803); N-terminal protein acetyltransferase complex (8); mitochondrial cloud (1); Atg12-Atg5-Atg16 complex (1); proteasome storage granule (1); methylosome (1); pICln-Sm protein complex (1); SMN-Sm protein complex (6); cytoplasmic ribonucleoprotein granule (93); microbody (69); RAVE complex (1); contractile muscle fiber (104); tricarboxylic acid cycle heteromeric enzyme complex (5); perinuclear region of cytoplasm (143); signal recognition particle (2); Ski complex (2); germ plasm (22); phagophore (1); histone mRNA stem-loop binding complex (1); FHF complex (3); cytosolic translation preinitiation complex (15); WASH complex (4); phosphopantothenoylcysteine decarboxylase complex (1); ciliary plasm (85); dense body (1); cytoplasmic region (9); calpain complex (1); procentriole (1); procentriole replication complex (3); neuron projection cytoplasm (19); dynein axonemal particle (12); iron-sulfur cluster assembly complex (5); Atg1/ULK1 kinase complex (4)
Aspect: cellular component
Further genes annotated only to more specific terms: 2889
Evidence codes: EXP inferred from experiment; IBA biological aspect of ancestor; IDA direct assay; IEA electronic annotation; IMP mutant phenotype; ISS sequence or structural similarity; NAS non-traceable author statement

Genes annotated directly (132):
- acvr1l (activin A receptor, type 1 like): located in, IDA PMID:18248203
- adnpa (activity dependent neuroprotector homeobox a): is active in, IDA PMID:32533114 | located in, IDA PMID:32533114
- afg1lb (AFG1 like ATPase b): is active in, IBA | located in, IDA PMID:25139857; IEA
- aftphb (aftiphilin b): located in, IDA PMID:25139857
- ak9 (adenylate kinase 9): is active in, IBA | located in, IDA PMID:25139857
- akap12b (A-kinase anchoring protein 12b): is active in, IBA | located in, IDA PMID:17575056; IDA PMID:18725198
- arhgef18b (Rho/Rac guanine nucleotide exchange factor 18b): located in, IDA PMID:25139857; IEA
- atxn1l (ataxin 1 like): located in, IDA PMID:19085187
- badb (BCL2 associated agonist of cell death b): located in, IDA PMID:12727206
- bcl10 (BCL10 immune signaling adaptor): located in, IDA PMID:25849213; IEA
- btbd6a (BTB domain containing 6a): located in, EXP PMID:20080956; IEA
- buc (bucky ball): located in, EXP PMID:19249209; EXP PMID:30086300; IEA
- caiap (CARD- and ANK-containing Inflammasome Adaptor Protein): located in, EXP PMID:29123523; IEA
- caspa (caspase a): is active in, IBA | located in, EXP PMID:12464617; NAS PMID:30150286; IEA
- caspb (caspase b): is active in, IBA | located in, NAS PMID:30150286; IEA
- ccdc136b (coiled-coil domain containing 136b): located in, IDA PMID:27477027
- ccndbp1 (cyclin D1 binding protein 1): located in, IDA PMID:26107180; IEA
- cdh1 (cadherin 1, type 1, E-cadherin (epithelial)): is active in, IBA | located in, EXP PMID:28842668; IEA
- cfap298 (cilia and flagella associated protein 298): located in, EXP PMID:26904945; IEA
- clic6: is active in, IBA | located in, IDA PMID:25139857; IEA
- cmasb (cytidine monophosphate N-acetylneuraminic acid synthetase b): located in, IDA PMID:22351762; IEA
- crebbpa (CREB binding lysine acetyltransferase a): located in, IDA PMID:26260685; IEA
- cry4 (cryptochrome circadian regulator 4): located in, IDA PMID:25630924
- ctnna1 (catenin alpha 1): located in, EXP PMID:10456847; IEA
- ctnnb1 (catenin beta 1): is active in, IBA | located in, EXP PMID:10456847; IEA
- cyfip1 (cytoplasmic FMR1 interacting protein 1): located in, NAS PMID:11438699; ISS; IEA; ISS PMID:11438699
- dapk3 (death associated protein kinase 3): located in, IDA PMID:17953487; IDA PMID:24983477
- dazl (deleted in azoospermia like): is active in, IBA | located in, IDA PMID:10330505; IEA
- dclk2a (doublecortin like kinase 2a): located in, IDA PMID:17498644
- ddx41 (DEAD-box helicase 41): located in, IMP PMID:29942316; IEA
- dlc (deltaC): located in, IDA PMID:19056830
- dld (deltaD): located in, IDA PMID:15013799; IDA PMID:19056830; IEA
- dnaaf11 (dynein axonemal assembly factor 11): is active in, IBA | located in, IDA PMID:18539122; IEA
- dzip1 (DAZ interacting zinc finger protein 1): is active in, IBA | located in, EXP PMID:15115751; IDA PMID:15198976; IEA
- ecrg4a (ECRG4 augurin precursor a): located in, ISS; IEA; ISS (part of choroid plexus epithelial cell) PMID:21349154
- ecrg4b (ECRG4 augurin precursor b): located in, ISS; IEA; ISS (part of choroid plexus epithelial cell) PMID:21349154
- eif4e1b (eukaryotic translation initiation factor 4E family member 1B): located in, EXP PMID:14701818; IEA; ISS
- eif4ea (eukaryotic translation initiation factor 4ea): located in, IDA PMID:14701818; IEA
- eomesa (eomesodermin homolog a): located in, IDA PMID:14530296
- fgf11b (fibroblast growth factor 11b): is active in, IBA | located in, IDA PMID:41052555
- ftr36 (finTRIM family, member 36): located in, IDA PMID:30366094; IEA
- ftr67 (finTRIM family, member 67): located in, IDA PMID:32334126
- gb:co360592 (expressed sequence CO360592): located in, IDA PMID:25139857
- gfap (glial fibrillary acidic protein): located in, IDA PMID:12801639
- ghsra (growth hormone secretagogue receptor a): located in, IDA PMID:24928276
- ghsrb (growth hormone secretagogue receptor b): located in, IDA PMID:24928276
- glrx5 (glutaredoxin 5 homolog (S. cerevisiae)): located in, IDA PMID:16110529
- grhl1 (grainyhead like transcription factor 1): located in, IDA PMID:19757382
- hars (histidyl-tRNA synthetase): located in, IDA PMID:28934368; IEA
- hdac10 (histone deacetylase 10): is active in, IBA | located in, ISS; IEA; ISS PMID:28516954
- henmt1 (HEN methyltransferase 1): is active in, IBA | located in, EXP PMID:20859253; IEA
- hhipl1 (HHIP like 1): located in, IDA PMID:25139857
- hsp70.2 (heat shock cognate 70-kd protein, tandem duplicate 2): is active in, IBA | located in, ISS (part of liver)
- hsp90ab1 (heat shock protein 90 alpha family class B member 1): located in, ISS; ISS (part of liver); IEA
- irf5 (interferon regulatory factor 5): located in, IDA PMID:20637800; IEA
- irf7 (interferon regulatory factor 7): located in, IDA PMID:20637800
- jupa (junction plakoglobin a): is active in, IBA | located in, EXP PMID:10456847; IEA
- kcnip1a (potassium voltage-gated channel interacting protein 1a): located in, IDA PMID:25139857
- kidins220b (kinase D interacting substrate 220b): located in, EXP PMID:22609016; IEA
- kif23 (kinesin family member 23): is active in, IBA | located in, IDA PMID:18313658
- kif7 (kinesin family member 7): is active in, IBA | located in, IDA PMID:15647323; IDA PMID:24339784
- lcp1 (lymphocyte cytosolic protein 1 (L-plastin)): is active in, IBA | located in, IDA PMID:19097072; IEA
- lect2.1 (leukocyte cell derived chemotaxin 2, tandem duplicate 1): located in, IDA PMID:25139857
- lsm14b (LSM family member 14B): located in, IDA PMID:20979248
- mab21l2 (mab-21-like 2): located in, IDA PMID:25719200; IEA
- maf1a (MAF1 homolog, negative regulator of RNA polymerase III a): located in, IEA | part of, ISS
- magi3b (membrane associated guanylate kinase, WW and PDZ domain containing 3b): is active in, IBA | located in, IDA PMID:25139857
- masp1 (MBL associated serine protease 1): located in, IDA PMID:25139857
- mc2r (melanocortin 2 receptor): is active in, IBA | located in, IDA PMID:20138960
- mib1 (MIB E3 ubiquitin protein ligase 1): is active in, IBA | located in, IDA PMID:15013799; IDA PMID:17196985; IEA
- mif4gdb (MIF4G domain containing b): located in, NAS PMID:23286197; IEA
- mkks (MKKS centrosomal shuttling protein): is active in, IBA | located in, IDA PMID:28753627
- mpx (myeloid-specific peroxidase): located in, IDA PMID:11698295; IDA PMID:19097072
- mrap2b (melanocortin 2 receptor accessory protein 2b): located in, IDA PMID:20138960
- mtf1 (metal-regulatory transcription factor 1): located in, IDA PMID:17269467; IEA
- mylipa (myosin regulatory light chain interacting protein a): located in, IDA PMID:14651927
- myo15b (myosin XVB): located in, IDA PMID:25139857
- naca (nascent polypeptide associated complex subunit alpha): is active in, IBA | located in, IDA PMID:19211926
- nanos1 (nanos homolog 1): located in, IDA PMID:11691838; ISS; IEA
- nanos3 (nanos homolog 3): located in, IDA PMID:11691838; IEA
- ncapg (non-SMC condensin I complex, subunit G): located in, IDA PMID:19586528
- nkd1 (NKD inhibitor of WNT signaling pathway 1): is active in, IBA | located in, IDA PMID:21490931; IEA
- nlrb5 (NOD-like receptor family B, member 5): located in, IDA PMID:24858030
- nlrp1 (NLR family pyrin domain containing 1): is active in, IBA | located in, NAS PMID:30150286; IEA
- numa1 (nuclear mitotic apparatus protein 1): located in, IDA PMID:21074723; IEA
- numbl (NUMB like endocytic adaptor protein): is active in, IBA | located in, IDA PMID:16493689; IEA
- or91a3 (odorant receptor, family 91, subfamily A, member 3): located in, EXP PMID:21124770; IEA
- pafah1b1a (platelet-activating factor acetylhydrolase 1b, regulatory subunit 1a): is active in, IBA | located in, IDA PMID:19657569; IEA
- pafah1b1b (platelet-activating factor acetylhydrolase 1b, regulatory subunit 1b): is active in, IBA | located in, IDA PMID:19657569; IEA
- pard3ab (par-3 family cell polarity regulator alpha, b): located in, IDA PMID:18817769
- pdcl3 (phosducin-like 3): is active in, IBA | located in, ISS; IEA; ISS PMID:15371430
- pdlim7 (PDZ and LIM domain 7): located in, IDA PMID:19895804
- pdzrn3b (PDZ domain containing RING finger 3b): located in, EXP PMID:22609016; IEA
- piwil1 (piwi-like RNA-mediated gene silencing 1): located in, IDA PMID:17418787; IEA
- piwil2 (piwi-like RNA-mediated gene silencing 2): located in, IDA PMID:18833190; IEA
- plcxd2 (phosphatidylinositol-specific phospholipase C, X domain containing 2): located in, IDA PMID:25139857
- plin3 (perilipin 3): located in, IDA PMID:38028150
- prrc1 (proline-rich coiled-coil 1): is active in, IBA | located in, EXP PMID:18342848; IDA PMID:20018846; IEA
- pycard (PYD and CARD domain containing): located in, EXP PMID:12464617; NAS PMID:30150286; IEA
- qrfprb (pyroglutamylated RFamide peptide receptor b): is active in, IDA PMID:32470519
- qtgal (queuosine-tRNA galactosyltransferase): is active in, ISS; IBA | located in, ISS; IEA
- qtman (queuosine-tRNA mannosyltransferase): is active in, ISS; IBA | located in, ISS; IEA
- rack1 (receptor for activated C kinase 1): located in, IDA PMID:21262816; IEA
- rbpms2a (RNA binding protein, mRNA processing factor 2a): located in, EXP PMID:18582455; IEA
- rnf25 (ring finger protein 25): located in, EXP PMID:27007149; IEA
- rpe65c (retinoid isomerohydrolase RPE65 c): located in, EXP PMID:21676174; IEA
- rrm2b (ribonucleotide reductase M2 b): located in, IDA PMID:21194559
- sass6 (SAS-6 centriolar assembly protein): located in, NAS PMID:22020124
- si:ch1073-75o15.3 (si:ch1073-75o15.3): located in, IMP PMID:29942316
- si:ch211-195b15.7 (si:ch211-195b15.7): located in, IDA PMID:25139857; IEA
- si:ch211-71m22.1 (si:ch211-71m22.1): located in, IDA PMID:25139857
- si:dkey-165a24.9 (si:dkey-165a24.9): located in, IDA PMID:25139857
- slc26a5 (solute carrier family 26 member 5): located in, IDA PMID:17272340
- slc43a3a (solute carrier family 43 member 3a): located in, IDA PMID:25139857
- smarcc1a (SWI/SNF related BAF chromatin remodeling complex subunit C1a): located in, IDA PMID:28753627
- snd1 (staphylococcal nuclease and tudor domain containing 1): located in, IDA PMID:12753931; IEA
- sox9a (SRY-box transcription factor 9a): located in, IMP PMID:12397114
- stil (STIL centriolar assembly protein): located in, NAS PMID:22020124
- stx19 (syntaxin 19): located in, IDA PMID:25139857
- sult1st2 (sulfotransferase family 1, cytosolic sulfotransferase 2): is active in, IBA | located in, NAS PMID:12755695; IEA
- sult1st3 (sulfotransferase family 1, cytosolic sulfotransferase 3): is active in, IBA | located in, NAS PMID:12745256; IEA
- tdrd6a (tudor domain containing 6a): located in, EXP PMID:30086300; IEA
- tmc5 (transmembrane channel like 5): located in, IDA PMID:25139857
- tp53bp2b (tumor protein p53 binding protein, 2b): located in, IDA PMID:25139857; IEA
- uhrf1 (ubiquitin-like with PHD and ring finger domains 1): is active in, IDA PMID:22072796 | located in, IEA
- unc45b (unc-45 myosin chaperone B): is active in, IBA | located in, IDA PMID:18347070; IEA
- usp5 (ubiquitin specific peptidase 5 (isopeptidase T)): is active in, IDA PMID:32407768
- wdr27 (WD repeat domain 27): located in, IDA PMID:25139857
- wdr36 (WD repeat domain 36): located in, IDA PMID:18469340
- zgc:77486 (zgc:77486): located in, IDA PMID:38028150
- znf711 (ZFX family zinc finger ZNF711): located in, IDA PMID:19117036; IEA
- zranb1b (zinc finger, RAN-binding domain containing 1b): is active in, ISS; IBA | located in, ISS; IEA

Genes annotated directly: located in, IEA (1665):
tbc1d1 si:ch211-278p9.3 eif3f huwe1 tbc1d17 kcnab1b mcts1 xrcc4 pank2 waplb myo7ab ube2o mast1b cirbpb eif5a2 e4f1 caska pcnt dgkab mvb12ba dis3l2 pea15 irak4 gltpa nt5c1bb
zfp36l1a rin3 gps1 tpp2 pip5k1cb herc1 rnf185 myrf bin1b atp8b4 spata17 hydin ube2q1 rasgrf2b zfyve9a ncoa3 nemf dnm1a sgsm1a eif3k prkd3 srms si:dkey-124l13.1 cert1b si:dkey-222h21.3
scin si:dkeyp-77c4.1 wdfy3 pex5la runx2b atp2c1 rasef plekhg5b shank2b tulp1a kcnab2b pank1a pde2a pik3r5 spsb4a nkiras2 smad10a mtmr1a shank3a eps8l1a anp32e hsd17b1 lzts1 sri cflarb
carmil2 madd eif4g3a ankrd54 atp9a strada sh2b2 trim69 myo10 hnrpkl tsc2 engase si:ch211-26b3.4 si:ch211-226o13.1 sh3glb1b si:dkeyp-72h1.1 hipk3a nsfa rnf5 rprmb epas1a kpna1 ftr84 rbm19 exosc1
acp1 synpo2a myo15aa hykk.1 pgs1 col21a1 ipo13b kat14 prox1a eif3ea trim25l ppp1r13bb zfhx4 si:dkey-222h21.6 ankzf1 epb41l4b mrpl33 zgc:174944 phlda3 eps8l3a gstk1 sstr2a gulp1b creg1 arhgef4
unc13d fadd pdzd2 dennd3a sla2b eif4g1b cmip atp8b5b nt5c1aa aipl1 btr16 phlda2 si:dkey-32e23.4 rapgef4a si:ch211-133h13.1 myo9b tap1 pkn1a tmed5 plcb1 calr il16 capgb psmb10 rpl8
dcps evplb eef1a1l3 neurl1b myd88 stub1 hcfc1a mlx golt1a ftr42 nr1d4a rfwd3 iars1 eif6 crmp1 sumo3a eif3d zmp:0000001020 metap1 hsph1 gbf1 hykk.2 si:dkeyp-100h4.1 fyna aars1
mctp2b rrm1 eif3c myo10l1 nutf2 plcb1l tial1 syncripl si:ch211-110e4.2 prune2 kpna5 nucb2a gltpd2b hipk1b dpysl2a rgs7bpa cttnbp2nla trim35-31 sh3gl3a hsd17b12b si:ch211-153b23.7 asah2 dazap1 shank2a mtss1
sult1st9 tfec asap1b nlrc10 dtx4b pdcd6ip rragcb fgfr1op2 trip6 mif4gda eps8l2 porb si:dkey-59l11.10 fhl1a cdh13 ftr24 copg2 cacnb3b abl2 arnt ppm1e dhx29 mapk7 arhgap5 phka2
irag3b hmgcs1 myo3a tomm34 hbs1l srsf3b gdpd5a ppa2 trim35-30 ftr87 mov10l1 btr09 mvb12a tbc1d15 si:dkey-156k2.1 arfgap2 uvrag csnk1g2b grip2a si:dkey-220f10.4 snap29 si:ch211-197e7.1 snx16 hspa12a prmt2
trim46a ptpn18 trit1 ftr56 cdca7a mcf2l2 tnksa ogt.2 zmp:0000000912 socs7 eef2a.1 usp3 lrp2bp ablim1a gpsm1a zgc:103586 pkn2b yrk limd1a ftr14 eno1a acot12 sptbn2 ccdc88ab erap1b
nrbp2b cndp2 mast2 ppfia4 c1d pdlim5a sb:cb81 si:ch211-199m9.1 ptpn9a dgke carmil1 prkg1a rnf182 septin5b pdcd2 mrm3a txndc5 trim9 kcnab1a si:ch73-173p19.1 dnajc5b ndor1 sh3glb2b prkcdb pitpnc1a
gpd1l carm1l rasa1a zranb1a dnaaf5 ubac1 glrba stard13b nfkb1 tspoap1 tnni3k mri1 ttc3 ftr02 ttc7a plch2b ftr92 tars3 si:dkey-29j8.1 si:ch211-15j1.4 gmeb2 skp2 txnipb si:dkey-225n22.4 si:ch211-201o1.1
wdr26a eif3hb gltpd2a a1cf plcl1 si:dkey-230i18.2 hmbox1a apex1 matk rgs14b serpinb1l1 si:ch73-236c18.6 jpt2 cpped1 edaradd akap9 mbnl1 cbll1 sp7 ccm2 gulp1a tut4 golga3 septin2 invs
nfat5b ap3d1 myripa tspan33b cst14b.1 htt si:ch73-168d20.1 ldha prtfdc1a btr33 rabgap1 cdh30 usp10 nbeaa nocta cdc42ep1a dnajb6b LOC100500933 si:dkey-16p6.1 atg16l1 atp9b skap1 rnf157 parp12b kcnip4b
zgc:152891 galk2 prdm1b rin2a yipf3 arhgef3l exosc6 adra1ba phka1b arhgap17b mlpha hspg2 dennd3b septin3 pold3 cisd2 zmp:0000000606 si:ch211-214b16.2 ect2 eif3ba myo9bl evla sumo3b trim35-20 rgs7bpb
hscb si:dkey-237i9.1 eif3m pfklb abl1 im:7152121 mapk10 mto1 dnajc5gb dcakd nr1d1 nxf1a hif1al cchcr1 smad5 runx1 tsc22d1 lzts2b daxx tecpr1b magi2b lpp adra1ab bbip1 ppfia2
nme2b.1 agla ranbp3a ftr65 pfkpa bcat2 capzb ppfia1 iqsec1b cst14a.1 nampt2 vti1a prkd2 si:ch211-278p9.2 ftr55 mtss2b cdc42ep2 msi1b stard13a pfkpb si:ch73-144l3.1 mid1ip1a nif3l1 aldh8a1 capns1a
fbxl16 plch1 wapla ftr13 spag9b si:dkey-197c15.6 tdrd7b dlc1 cxxc4 lmtka nebl sh3bp1 ptpn22 sesn3 rprma cnot11 acy1 nln qkib si:ch211-194e1.9 irag1 inavab mylka si:ch211-149a19.3 vta1
nucb1 psmb13a bmal1a zgc:112334 fbxo44.9 zftraf1 mvb12bb anks1ab otulinb adss2l cxxc5a znf593 ftr57 stat6 ldhba lmtkb fynb pla2g4f.2 rin2b prkacaa tmed2 dgkh casp6b.1 elp1 man2c1
xrcc5 iqsec1a zgc:158659 ccs lzts3b asap2a plekhh3 snx10a harbi2 pmm1 cops7a si:ch73-389b16.1 dvl1b phlpp1 rab3gap2 dmd eef2l2 ttf2 kcnab2a odam nt5c1ab tulp4b pelp1 ccdc120b dglucy
mtrf1l ndrg4 si:ch211-202a12.4 pacsin3 clocka them4 btr22 ubb stat5b net1 cacnb3a cryaa zfyve27 fam193a nlrc8 shank1 pask gper1 xrn1 si:ch211-232d10.1 gstk2 rhbdf1b enoph1 wt1b dcun1d2a
epn2 si:dkey-165o8.1 smad6a si:ch211-194e1.7 zgc:172295 casp6b.2 nlrp3l mtss1la lsm14ab map3k4 gpsm2l eif3ha ahr1a eif3jb six5 mid1ip1b celf5a si:dkey-27n6.1 cdh15 calcoco1b katnal2 mtmr7a psmb7 asap3 arhgef9a
atg5 plekho1a aldh18a1 ipo4 nxf1b crlf3 telo2 med15 si:ch211-236p5.3 fabp1a dtx2 cnksr2a cdh26.2 rgs19 ptprea wnk1b btr24 blcap ftr73 gstt2 ftr66 zgc:171679 myom1b acsf3 irf1b
zmp:0000001048 dock1 cdaa arhgap32b ubl5 zgc:123321 epb41l5 gramd2ab rhpn2 ube2q2 riok2 rp1l1b dvl1a plekha2 strn3 eif4g3b pcsk7 usp8 ppfia3 cttnbp2nlb ptpn23b lamtor2 si:dkey-222h21.11 atp8b5a gpia
dapk1 ftr22 fkbp4 pfkmb gdap1l1 si:dkey-13n15.11 calr3b zfyve9b traf3ip2a ndc80 rbm14b apeh2 itsn2b hmgb2a btbd2b tekt3 ftr93 iqsec2a si:dkey-276j7.2 mtm1 vps29 si:dkey-30c15.12 eef1a1l1 usp4 rab38a
inpp4ab snx7 casp22 unc13a rasa1b npepps kcng3 anks1b strip1 alkbh3 zgc:91910 lrba zc3h15 zgc:65895 dcp1a vps26bl nlrc3 raver1 nampt1 cry1a nedd4l aarsd1 rnf130 npas2 cript
phactr1 si:ch211-57f7.7 sh3gl1b top2a fbxo45 ftr14l scgn lsm14aa prkcaa btr05 si:dkeyp-123a12.2 lrrk2 ipo8 nlrp3 cdk4 tfe3b sh3glb1a abi3b hsdl2 cpne2 lamtor5 urm1 mtmr1b selenow1 otud4
plekha5 yrdc sox2 dvl3a fmn1 pip5k1aa bbs2 iqsec3a tmem196b nedd4a sash1a ankrd16 plekhg5a per3 qars1 osbpl2a si:ch211-217a12.1 capn3a prkcq grb10b tekt1 si:ch211-207e19.2 epn1b shpk pttg1
si:ch211-176g13.8 ical1 cnot10 zgc:165507 camkk1a asap2b taok3b nbeab si:ch211-15j1.1 nubp2 tdrd7a acy3.2 trnau1apb noctb hal ccdc141 casp3b insm2 si:ch211-255g12.8 abca3b rybpb adap2 osbpl1a ftr85 mars1
thoc5 asap1a gapdhs prx dmtn usp11 whrna si:dkey-222h21.10 grip1 atg14 prkar2b ap4e1 cptp atcayb acap3a pex5lb kif3ca camk1b vcpip1 homer2 ftr80 zfr2 crtc1b eif3l afdna
srp72 nek9 rerg ftr11 stard15 nox4 plcb2 rbfox2 trim40 uri1 ykt6 plekha4 synpo2b tsg101b socs2 patl1 tsc22d4 fhl3a camkk2 arap1 tent2 snf8 dock2 mllt11 sbk1
mast1a hdlbpa pip4k2ab atat1 si:dkey-29p10.4 tmed4 pank4 exosc10 arhgef11 prkab1b dpf2 ints4 septin5a dnajc17 btr30 arfgap1 dpysl2b adra1d bloc1s3 si:dkey-222h21.9 hipk1a apc2 cdk11b cars2 stk40
gsna homer1b mtap zgc:174180 prkcea ftr29 zgc:162730 sash1b ep300a arhgap42b sh3bp5lb anks1aa nf1a stau1 ablim2 bola1 prkcab eps8b mast4 mrm3b spra zgc:114130 sh3gl2b dtnbp1a ank1a
bmal2 si:ch211-253b8.5 wbp11 atg4db si:ch211-181d7.2 gucy1b2 exosc2 aspm si:dkeyp-9d4.3 zgc:194906 cops8 psmc3 aktip caskin1 nfatc3b agbl4 si:dkey-11n14.1 ctu1 rad23ab camta1a amer1 aglb parn abhd5b ace2
trim37 pi4kab mical2a ankhd1 acap2a vash1 ubc ccdc18 ftr07 thtpa gvin1l bcl2b aldh9a1a.1 bsk146 birc7 foxk2a ppp5c afap1l2 srpx2 inpp5ja si:ch211-255i20.3 ipo11 camta1b arhgef49 znf622
ttc4 ftr33 cflara scinlb frk nubp1 amdhd1 ro60 pafah1b2 si:dkey-151g22.1 mmgt1 rusc2 tbc1d5 strbp ftr38 rab38c cpt1a2b si:dkey-121n8.8 unkl cdk20 usp15 soul5l psmb9a si:ch211-216p19.6 mical3b
ftr76 apaf1 harbi1 mex3c sptan1 ftr58 baiap3 hecw2a pin4 hdlbpb taf8 btbd3a eif2ak4 tdp1 thop1 cytip si:zfos-364h11.1 alox5b.1 rpe65b smad4b sphk1 ralgps2 ssu72 tbc1d4 eif3g
chmp2a atg7 dnali1 ftr30 hnrnpdl unm_sa1614 si:ch211-196h16.4 trmt11 abhd14b ldhbb si:dkey-286j17.4 unm_sa1506 nrap si:dkeyp-4c4.1 wdr48a wu:fc97h11 eif4e1c mppe1 fbxl3l pcmtd1 eefsec eif3a ap3b1a septin4a ptgr2
inavaa si:dkey-222h21.5 cdca7l jpt1b fto scfd1 tppp2 znf346 lzts3a rpsa hepacamb nos1 trim65 fbxl20 strn4 snx30 cul4b bin2a rab32b ptpn9b gtpbp1 lrrc7 serpinb1 si:dkeyp-44a8.2 ftr37
mtrr acaca xpnpep1 syk ftr61 elmo2 acy3.1 arnt2 myo7aa zbtb16a tmed7 zgc:162872 ilkap txndc17 tdrd5 dixdc1a rbm42 wnk4b alox5b.2 ksr1b josd2 ftr06 eps8a mffb cdc42bpaa
mtrf1 acot13 casp8ap2 znfx1 prkd1 exosc5 myo10l3 ttc29 irf6 ncapd2 rnf10 si:dkeyp-92c9.4 pik3c2b rdh8b eif4e2 cxxc5b prkcbb ccdc88aa nrd1b rnf220b gpx4a sec22bb cpne3 xrra1 brcc3
msi2a sptbn4b ftr15 lacc1 kpna3 cnot7 mxh ftr88 ccdc120a tub smad4a plcd3b stpg1 rhoh inpp4aa eif4enif1 tpi1b plcd4a rabep1 tmem196a selenos tpi1a si:dkey-121n8.5 ftr23 slc30a4
ablim1b sh3gl1a rab44 epn1a ttpa nr1d2a arap1a nlrc3l1 upp1 cdkl1 c1qbp snupn krcp foxk2b aspa trim35-9 adcy3b gramd2aa relb itpa glulc si:ch73-50f9.4 ireb2 lgals3b ankra2
ftr05 ryk si:ch211-195o20.7 stat5a caskin2a zmp:0000000845 plekha1b ada sh3glb2a p4hb hgs sftpbb ddit3 cept1a si:cabz01015815.1 ptgr1.2 dtnba tars2 klhdc8b ftr35 ttbk1b ostf1 magi1a lmtk2 apeh1
tnip2 stpg4 ctu2 kcnip4a il1rapl1a ftr12 clockb atp6ap2 birc2 phactr4a carmil3 adra1aa vamp4 ophn1 ddx20 neb nr0b2b erap1a septin4b tpmt.1 spg21 wwp1 mical3a si:ch211-106n13.3 bcas3
ints13 ftr64 pkn3 arhgap42a gdpd1 nlrc6 gemin6 dcaf7 golt1ba rbm24b si:ch211-114l13.13 apbb1 rnf144b evlb kpna6 actn2b mad2l2 lzts2a ubiad1 wu:fc02b11 cdc37l1 il1rapl1b tpm1 ubr5 rhbdf1a
dis3 samd4a ptpn12 utrn prkar2aa si:dkey-71h2.2 unk dtnbb nxt2 tifa tor1l2 npl zgc:173581 serpinb1l4 unc13c irak1bp1 btr07 foxo4 akap13b rnf11b nfatc2a mettl18 nod1 pkn2a ptp4a1
fabp1b.1 trim35-19 etf1b nfil3 si:dkey-51d8.1 epn3a tektl1 vps35 mast3a ptenb trmt44 si:ch211-108d22.2 si:dkey-82i20.1 si:ch73-234b20.5 actn2a pan2 zfp36l2 si:ch73-236c18.2 wdr37 epn3b tbx4 ftr91 usp25 rad23b spata13
zfyve16 hsdl1 skic2 adcy2b msrb1a gdi1 dpysl4 si:dkey-121n8.7 aars2 swap70a hmcn1 fmn2a rest ankrd1a arhgef37 rchy1 gmeb1 srpk1b map3k14a ppp1r14ba ralgps1 si:dkey-17e16.9 pla2g4aa dus1l sphk2
dnajc5ab myom2a psmf1 xpo5 fermt2 tor3a ftr59 rab5if rragd mlphb eps15 afg2b hipk2 nudt3a si:dkey-51d8.3 lrrc23 myo18ab cass4 gars1 si:ch211-233m11.1 ube2z nfatc2b mgrn1b si:dkey-61p9.9 btr25
